# Liver Cirrhosis, Biliary

Organism: Homo sapiens
Source: Harmonizome dataset CTD Gene-Disease Associations
Set type: disease
Association: gene-disease associations by manual literature curation
Measurement: association by literature curation

Genes (61):
- CXCL10 (C-X-C motif chemokine ligand 10)
- CD3D (CD3 delta subunit of T-cell receptor complex)
- LOXL2 (lysyl oxidase like 2)
- TNFRSF1A (TNF receptor superfamily member 1A)
- MMEL1 (membrane metalloendopeptidase like 1)
- SLC51B (SLC51 subunit beta)
- SLC51A (solute carrier family 51 member A)
- CD80 (CD80 molecule)
- UBD (ubiquitin like modifier D)
- CLEC16A (C-type lectin domain containing 16A)
- CXCL9 (C-X-C motif chemokine ligand 9)
- SPIB (Spi-B transcription factor)
- IL7R (interleukin 7 receptor)
- LOX (lysyl oxidase)
- ABCC2 (ATP binding cassette subfamily C member 2)
- CDH5 (cadherin 5)
- STAT4 (signal transducer and activator of transcription 4)
- CCL5 (C-C motif chemokine ligand 5)
- HIF1A (hypoxia inducible factor 1 subunit alpha)
- TYK2 (tyrosine kinase 2)
- IL12A (interleukin 12A)
- ENTPD2 (ectonucleoside triphosphate diphosphohydrolase 2)
- NSA2 (NSA2 ribosome biogenesis factor)
- NFKB1 (nuclear factor kappa B subunit 1)
- ICAM3 (intercellular adhesion molecule 3)
- CXCR5 (C-X-C motif chemokine receptor 5)
- ABCB4 (ATP binding cassette subfamily B member 4)
- SLC4A2 (solute carrier family 4 member 2)
- IGFBP1 (insulin like growth factor binding protein 1)
- ABCG2 (ATP binding cassette subfamily G member 2 (JR blood group))
- KRT7 (keratin 7)
- IL12B (interleukin 12B)
- DENND1B (DENN domain containing 1B)
- TRIB3 (tribbles pseudokinase 3)
- EGR1 (early growth response 1)
- THRSP (thyroid hormone responsive)
- FAS (Fas cell surface death receptor)
- DDIT3 (DNA damage inducible transcript 3)
- ABCC3 (ATP binding cassette subfamily C member 3)
- BCL2 (BCL2 apoptosis regulator)
- CCND1 (cyclin D1)
- ANGPTL4 (angiopoietin like 4)
- LHB (luteinizing hormone subunit beta)
- IFNG (interferon gamma)
- CPT1A (carnitine palmitoyltransferase 1A)
- FN1 (fibronectin 1)
- HSD17B4 (hydroxysteroid 17-beta dehydrogenase 4)
- ALB (albumin)
- UNG (uracil DNA glycosylase)
- CYP1A1 (cytochrome P450 family 1 subfamily A member 1)
- ABCC1 (ATP binding cassette subfamily C member 1 (ABCC1 blood group))
- LEP (leptin)
- RAMP1 (receptor activity modifying protein 1)
- GSTT1 (glutathione S-transferase theta 1)
- TAGLN (transgelin)
- HMGCS2 (3-hydroxy-3-methylglutaryl-CoA synthase 2)
- GRB10 (growth factor receptor bound protein 10)
- CD36 (CD36 molecule (CD36 blood group))
- SLC3A2 (solute carrier family 3 member 2)
- PRNP (prion protein (Kanno blood group))
- BNIP3 (BCL2 interacting protein 3)

Link: http://ctdbase.org/detail.go?type=disease&acc=MESH:D008105
